vestibular neuronitis
Mus musculus, Alliance of Genome Resources disease annotations

A inner ear infectious disease caused by a viral infection which involves inflammation of the vestibular nerve. It usually results as a complication of an upper respiratory infection. This causes sudden and severe vertigo, nausea and vomiting. Auditory symptoms are usually absent.

Identifier: DOID:12683
Synonyms: Acute Peripheral Vestibulopathies; Acute Peripheral Vestibulopathy; Acute Vestibular Neuritis; Epidemic Neurolabyrinthitides; Epidemic Neurolabyrinthitis; Episodic Recurrent Vertigo
Parent terms: is a vestibulocochlear nerve disease; is a viral infectious disease
Evidence codes: IEA electronic annotation

Associated genes (1):
- Crp (C-reactive protein, pentraxin-related): marker via orthology, IEA based on CRP (Hsa)
